Relations of Homo sapiens PRSS12 in MSigDB transcription factor motif sets, through Pathway Commons

PRSS12 has its expression controlled by ALX1; ATF3; MAZ; MYOD1; NR1H4; PRRX2; SOX5; SP1; TCF3; TRAF4.